Transcription factor: ZNF578 (zinc finger protein 578)
Species: Homo sapiens
Database: DoRothEA, low-confidence levels D and E
Confidence scale: A (highest, curated) to E (lowest, predicted from motifs or co-expression)

Confidence E, positive mode of regulation (8):
- RBM44 (RNA binding motif protein 44)
- ZNF256 (zinc finger protein 256)
- ZNF26 (zinc finger protein 26)
- ZNF529 (zinc finger protein 529)
- ZNF662 (zinc finger protein 662)
- ZNF665 (zinc finger protein 665)
- ZNF880 (zinc finger protein 880)
- ZRANB2 (zinc finger RANBP2-type containing 2)
